Organism: Rattus norvegicus
Source: Rat Genome Database, Mammalian Phenotype annotations

Genes whose perturbation gives this phenotype (1):
- Cp (ceruloplasmin): PMID:31560858

Phenotype: increased circulating unsaturated transferrin level
increase in the concentration of transferrin that is not saturated (bound) with iron; this represents the reserve capacity of transferrin and is often measured by the Unsaturated Iron Binding Capacity (UIBC) test
Identifier: MP:0011896
Synonyms: increased unsaturated iron binding capacity
Parent terms: is a increased circulating transferrin level; is a abnormal circulating unsaturated transferrin level
